# Immune cell, Liver

Organism: Mus musculus
Source: CellMarker 2.0
Tissue: Liver
Condition: normal

Marker genes (1):
- Ptprc (protein tyrosine phosphatase receptor type C): experiment (PMID 33866021)

Cell Ontology: CL:0000738
Papers: Loss of Claudin-3 Impairs Hepatic Metabolism, Biliary Barrier Function, and Cell Proliferation in the Murine Liver. Cellular and molecular gastroenterology and hepatology 2021 (PMID 33866021)
